Relations of Homo sapiens TMEM100 in MSigDB transcription factor motif sets, through Pathway Commons

TMEM100 has its expression controlled by ELK1; ETS2; GATA4; PITX2; REPIN1; STAT5A; STAT5B; TCF3; TFAP4.